primary ciliary dyskinesia 50
Xenopus laevis, Alliance of Genome Resources disease annotations

A primary ciliary dyskinesia characterized by chronic sinusitis, bronchitis, and male infertility with markedly reduced progressive motility and multiple morphologic abnormalities of the flagella resulting from defects or loss of the inner dynein arms of the sperm flagella that has material basis in homozygous or compound heterozygous mutation in the DNAH7 gene on chromosome 2q32.

Identifier: DOID:0070763
Synonyms: CILD50; DNAH7-related condition
Parent terms: is a autosomal recessive disease; is a primary ciliary dyskinesia
Evidence codes: IEA electronic annotation

Associated genes (1):
- dnah7.L (dynein, axonemal, heavy chain 7 L homeolog): implicated via orthology, IEA based on DNAH7 (Hsa)
